Organism: Mus musculus
Source: Mouse Genome Informatics, Mammalian Phenotype annotations of single-gene genotypes

Genes whose perturbation gives this phenotype (18):
- Ano5 (anoctamin 5): Ano5<tm1Lrk>/Ano5<tm1Lrk> PMID:26911675
- Asnsd1 (asparagine synthetase domain containing 1): Asnsd1<Gt(OST460318)Lex>/Asnsd1<Gt(OST460318)Lex> PMID:32638637
- Cav3 (caveolin 3): Cav3<tm1Mls>/Cav3<tm1Mls> PMID:11259414
- Cryab (crystallin, alpha B): Cryab<tm1.1Ady>/Cryab<tm1.1Ady> PMID:21445271; Cryab<tm1.1Ady>/Cryab<+> PMID:21445271
- Des (desmin): Des<tm1Cba>/Des<tm1Cba> PMID:18490514
- Dmd (dystrophin, muscular dystrophy): Dmd<mdx>/Dmd<mdx> PMID:3239377; Dmd<tm1.1Khan>/Y PMID:15694376; Dmd<mdx>/Y PMID:3440862; 5 more
- Dysf (dysferlin): Dysf<tm1Kcam>/Dysf<tm1Kcam> PMID:12736685; Dysf<tm1Meho>/Dysf<tm1Meho> PMID:15254015; Dysf<prmd>/Dysf<prmd> PMID:15254015; 1 more
- Fkrp (fukutin related protein): Fkrp<tm1Itl>/Fkrp<tm1Itl> PMID:20675713
- Lama2 (laminin, alpha 2): Lama2<dy>/Lama2<dy> PMID:3440862; Lama2<dy-Pas>/Lama2<dy-Pas> PMID:12609503
- Large1 (LARGE xylosyl- and glucuronyltransferase 1): Large1<myd>/Large1<myd> PMID:7602333; Large1<enr-Tg(MbpReg)36Pop>/Large1<enr-Tg(MbpReg)36Pop> PMID:7506762
- Maml1 (mastermind like transcriptional coactivator 1): Maml1<tm1Lizw>/Maml1<tm1Lizw> PMID:16510869
- Pfkm (phosphofructokinase, muscle): Pfkm<tm1Fbos>/Pfkm<tm1Fbos> PMID:19696889
- Plec (plectin): Plec<tm5Gwi>/Plec<tm5Gwi> PMID:18490514
- Scyl1 (SCY1-like 1 (S. cerevisiae)): Scyl1<mdf>/Scyl1<mdf> PMID:7595654
- Sgcb (sarcoglycan, beta (dystrophin-associated glycoprotein)): Sgcb<tm1Oza>/Sgcb<tm1Oza> PMID:10441321
- Slc8a3 (solute carrier family 8 (sodium/calcium exchanger), member 3): Slc8a3<tm1Sso>/Slc8a3<tm1Sso> PMID:14722618
- Ttn (titin): Ttn<tm1.1Isrd>/Ttn<tm1.1Isrd> PMID:20855473
- Vcp (valosin containing protein): Vcp<tm1Itl>/Vcp<tm1Itl> PMID:23029473

Phenotype: skeletal muscle fiber necrosis
morphological changes resulting from pathological death of skeletal muscle fiber tissue; usually due to irreversible damage
Identifier: MP:0009414
Synonyms: necrotic skeletal muscle fiber; necrotic skeletal muscle fibers; necrotic skeletal muscle fibre; necrotic skeletal muscle fibres; skeletal muscle fibre necrosis
Parent terms: is a abnormal skeletal muscle fiber morphology; is a skeletal muscle necrosis
